# NAD+-protein ADP-ribosyltransferase activity (GO:1990404)

Organism: Homo sapiens
Source: miEAA, GO Annotations indirect mature

microRNAs (439):
hsa-miR-7854-3p, hsa-miR-302c-3p, hsa-miR-548ah-5p, hsa-miR-33a-3p, hsa-miR-1272, hsa-miR-302a-5p, hsa-miR-4768-3p, hsa-miR-4714-3p, hsa-miR-6130, hsa-miR-3187-3p, hsa-miR-204-5p, hsa-miR-3612, hsa-miR-548as-3p, hsa-miR-519d-3p, hsa-miR-548ae-5p, hsa-miR-3680-3p, hsa-miR-630, hsa-miR-708-5p, hsa-miR-125b-5p, hsa-miR-3187-5p, hsa-miR-8054, hsa-miR-126-3p, hsa-miR-664b-5p, hsa-miR-155-3p, hsa-miR-874-3p,
hsa-miR-4786-5p, hsa-miR-940, hsa-miR-29c-3p, hsa-miR-1247-3p, hsa-miR-577, hsa-miR-520f-5p, hsa-miR-1283, hsa-miR-6718-5p, hsa-miR-374a-5p, hsa-miR-20a-5p, hsa-miR-4435, hsa-let-7d-5p, hsa-miR-302d-3p, hsa-miR-877-3p, hsa-miR-6505-5p, hsa-miR-484, hsa-miR-548k, hsa-miR-3910, hsa-miR-450b-5p, hsa-miR-6887-3p, hsa-miR-216b-5p, hsa-miR-5582-5p, hsa-miR-31-5p, hsa-miR-548ap-5p, hsa-miR-3617-5p,
hsa-miR-888-5p, hsa-miR-449a, hsa-miR-302a-3p, hsa-let-7f-5p, hsa-miR-1253, hsa-miR-548az-3p, hsa-miR-661, hsa-miR-30b-5p, hsa-miR-6821-3p, hsa-let-7c-5p, hsa-miR-609, hsa-miR-616-5p, hsa-miR-548y, hsa-miR-1183, hsa-miR-133b, hsa-miR-4505, hsa-miR-365a-5p, hsa-miR-1249-5p, hsa-miR-3662, hsa-miR-3128, hsa-let-7i-5p, hsa-miR-4716-5p, hsa-miR-548ak, hsa-miR-653-3p, hsa-miR-26b-5p,
hsa-miR-6736-3p, hsa-miR-520e-3p, hsa-miR-222-3p, hsa-miR-142-5p, hsa-miR-1225-5p, hsa-miR-6893-5p, hsa-miR-193a-3p, hsa-miR-30c-1-3p, hsa-miR-5692b, hsa-miR-92a-3p, hsa-miR-6881-3p, hsa-miR-519a-3p, hsa-miR-369-3p, hsa-miR-3919, hsa-miR-1233-5p, hsa-miR-219b-3p, hsa-let-7e-5p, hsa-miR-3663-5p, hsa-miR-6880-5p, hsa-miR-155-5p, hsa-miR-6779-3p, hsa-miR-490-3p, hsa-miR-4642, hsa-miR-514b-5p, hsa-let-7a-5p,
hsa-miR-3121-3p, hsa-miR-3714, hsa-miR-4487, hsa-miR-4670-3p, hsa-miR-4475, hsa-miR-3065-5p, hsa-miR-6888-3p, hsa-miR-216a-5p, hsa-miR-4307, hsa-miR-181b-5p, hsa-miR-24-3p, hsa-miR-6790-3p, hsa-miR-3189-3p, hsa-miR-455-3p, hsa-miR-7106-5p, hsa-miR-16-5p, hsa-miR-4687-5p, hsa-miR-142-3p, hsa-miR-548l, hsa-miR-377-5p, hsa-miR-124-3p, hsa-miR-548i, hsa-miR-4635, hsa-miR-6847-3p, hsa-miR-4650-3p,
hsa-miR-4268, hsa-miR-4510, hsa-miR-3674, hsa-miR-192-5p, hsa-miR-6500-3p, hsa-miR-548ad-5p, hsa-miR-548ar-3p, hsa-miR-3120-5p, hsa-miR-5694, hsa-miR-339-5p, hsa-miR-548d-5p, hsa-miR-1229-5p, hsa-miR-6510-3p, hsa-miR-4693-5p, hsa-miR-454-3p, hsa-miR-548h-5p, hsa-miR-4779, hsa-miR-5582-3p, hsa-miR-181a-5p, hsa-miR-148b-3p, hsa-miR-4756-3p, hsa-miR-6776-5p, hsa-miR-495-5p, hsa-miR-548au-5p, hsa-miR-7-5p,
hsa-miR-548ar-5p, hsa-miR-4500, hsa-miR-3613-3p, hsa-miR-6799-5p, hsa-miR-939-3p, hsa-miR-212-3p, hsa-miR-195-5p, hsa-miR-379-5p, hsa-miR-3614-5p, hsa-miR-548s, hsa-miR-1-3p, hsa-miR-6134, hsa-miR-520b-3p, hsa-miR-199b-5p, hsa-miR-6133, hsa-miR-4522, hsa-miR-19b-3p, hsa-miR-590-3p, hsa-miR-520h, hsa-miR-6499-3p, hsa-miR-615-3p, hsa-miR-5787, hsa-miR-887-3p, hsa-miR-125b-2-3p, hsa-miR-301a-3p,
hsa-miR-374a-3p, hsa-miR-5680, hsa-miR-203b-5p, hsa-miR-3122, hsa-miR-223-3p, hsa-miR-555, hsa-miR-4756-5p, hsa-miR-149-5p, hsa-miR-4474-5p, hsa-miR-519c-3p, hsa-miR-129-2-3p, hsa-miR-6077, hsa-miR-1245b-3p, hsa-miR-889-3p, hsa-miR-2467-3p, hsa-miR-6809-5p, hsa-miR-374b-5p, hsa-miR-506-3p, hsa-miR-570-3p, hsa-miR-34a-3p, hsa-miR-485-5p, hsa-miR-8084, hsa-miR-6719-3p, hsa-let-7g-5p, hsa-miR-454-5p,
hsa-miR-548m, hsa-miR-141-3p, hsa-miR-4311, hsa-miR-202-3p, hsa-miR-130b-3p, hsa-miR-4781-3p, hsa-miR-548aq-5p, hsa-miR-3160-3p, hsa-miR-324-3p, hsa-miR-34b-3p, hsa-miR-520g-3p, hsa-miR-3943, hsa-miR-4796-3p, hsa-miR-1277-5p, hsa-miR-221-3p, hsa-miR-548ba, hsa-miR-7847-3p, hsa-miR-548ai, hsa-miR-302b-3p, hsa-miR-7111-3p, hsa-miR-132-3p, hsa-miR-372-5p, hsa-miR-6843-3p, hsa-miR-4728-5p, hsa-miR-221-5p,
hsa-miR-365b-5p, hsa-miR-375-3p, hsa-miR-4799-5p, hsa-miR-4789-5p, hsa-miR-122-5p, hsa-miR-5189-5p, hsa-miR-145-5p, hsa-miR-5586-5p, hsa-miR-6871-5p, hsa-miR-193b-3p, hsa-miR-641, hsa-miR-5692a, hsa-miR-4680-5p, hsa-miR-130a-3p, hsa-miR-6793-3p, hsa-miR-128-3p, hsa-miR-583, hsa-miR-4282, hsa-miR-6878-5p, hsa-miR-4709-5p, hsa-miR-135b-3p, hsa-miR-548ag, hsa-miR-619-3p, hsa-miR-302e, hsa-miR-371a-5p,
hsa-miR-744-5p, hsa-miR-1260b, hsa-let-7b-5p, hsa-miR-6797-5p, hsa-miR-1276, hsa-miR-548ay-5p, hsa-miR-3123, hsa-miR-1827, hsa-miR-199a-5p, hsa-miR-6771-3p, hsa-miR-6073, hsa-miR-548j-5p, hsa-miR-548c-5p, hsa-miR-30c-2-3p, hsa-miR-6808-5p, hsa-miR-19a-3p, hsa-miR-7162-3p, hsa-miR-6860, hsa-miR-665, hsa-miR-4432, hsa-miR-129-5p, hsa-miR-6780a-3p, hsa-miR-324-5p, hsa-miR-5589-5p, hsa-miR-5692c,
hsa-miR-371b-5p, hsa-miR-6746-5p, hsa-miR-557, hsa-miR-6778-5p, hsa-miR-552-5p, hsa-miR-1301-3p, hsa-miR-9-5p, hsa-miR-106a-3p, hsa-miR-1285-3p, hsa-miR-526b-3p, hsa-miR-4649-3p, hsa-miR-548am-5p, hsa-miR-15b-5p, hsa-miR-3913-5p, hsa-miR-449b-5p, hsa-miR-6770-5p, hsa-miR-4729, hsa-miR-612, hsa-miR-331-3p, hsa-miR-6731-5p, hsa-miR-765, hsa-miR-4739, hsa-miR-570-5p, hsa-miR-1910-3p, hsa-miR-149-3p,
hsa-miR-6769a-3p, hsa-miR-181c-5p, hsa-miR-4451, hsa-miR-6086, hsa-miR-588, hsa-miR-520d-3p, hsa-miR-558, hsa-miR-1206, hsa-miR-196a-3p, hsa-miR-93-5p, hsa-miR-335-5p, hsa-miR-450a-1-3p, hsa-miR-7156-3p, hsa-miR-6848-3p, hsa-miR-200c-3p, hsa-miR-6513-5p, hsa-miR-301b-3p, hsa-miR-580-3p, hsa-miR-520a-3p, hsa-miR-6516-3p, hsa-miR-1225-3p, hsa-miR-31-3p, hsa-miR-4330, hsa-miR-4526, hsa-miR-513b-5p,
hsa-miR-526b-5p, hsa-miR-30e-5p, hsa-miR-6849-3p, hsa-miR-138-5p, hsa-miR-6865-5p, hsa-miR-3529-5p, hsa-miR-543, hsa-miR-6859-3p, hsa-miR-4529-5p, hsa-miR-106b-5p, hsa-miR-98-5p, hsa-miR-8085, hsa-miR-7153-3p, hsa-miR-6131, hsa-miR-4722-5p, hsa-miR-3929, hsa-miR-507, hsa-miR-4478, hsa-miR-519b-3p, hsa-miR-6815-5p, hsa-miR-373-5p, hsa-miR-4643, hsa-miR-650, hsa-miR-520c-3p, hsa-miR-4457,
hsa-miR-6785-5p, hsa-miR-4295, hsa-miR-548a-3p, hsa-miR-7851-3p, hsa-miR-6511a-5p, hsa-miR-491-3p, hsa-miR-548at-5p, hsa-miR-4802-3p, hsa-miR-548bb-5p, hsa-miR-4267, hsa-miR-3664-5p, hsa-miR-452-3p, hsa-miR-513c-5p, hsa-miR-378a-5p, hsa-miR-136-3p, hsa-miR-93-3p, hsa-miR-4284, hsa-miR-6129, hsa-miR-3925-5p, hsa-miR-4257, hsa-miR-548e-3p, hsa-miR-6884-5p, hsa-miR-4775, hsa-miR-548b-5p, hsa-miR-541-5p,
hsa-miR-421, hsa-miR-302f, hsa-miR-4536-5p, hsa-miR-548as-5p, hsa-miR-3677-5p, hsa-miR-4696, hsa-miR-548av-5p, hsa-miR-4455, hsa-miR-512-3p, hsa-miR-3689d, hsa-miR-6851-5p, hsa-miR-6894-5p, hsa-miR-548a-5p, hsa-miR-373-3p, hsa-miR-6516-5p, hsa-miR-1303, hsa-miR-769-5p, hsa-miR-218-5p, hsa-miR-6771-5p, hsa-miR-7160-5p, hsa-miR-129-1-3p, hsa-miR-539-5p, hsa-miR-1321, hsa-miR-4323, hsa-miR-34a-5p,
hsa-miR-548o-5p, hsa-miR-6807-5p, hsa-miR-6788-5p, hsa-miR-4640-3p, hsa-miR-106a-5p, hsa-miR-15a-5p, hsa-miR-3666, hsa-miR-4755-3p, hsa-miR-6127, hsa-miR-4458, hsa-miR-548ab, hsa-miR-548f-3p, hsa-miR-3190-5p, hsa-miR-8073, hsa-miR-6730-3p, hsa-miR-3660, hsa-miR-559, hsa-miR-21-5p, hsa-miR-15b-3p, hsa-miR-22-3p, hsa-miR-200a-3p, hsa-miR-17-5p, hsa-miR-7845-5p, hsa-miR-6079, hsa-miR-3121-5p,
hsa-miR-548w, hsa-miR-624-3p, hsa-miR-3609, hsa-miR-20b-5p, hsa-miR-376a-3p, hsa-miR-6772-5p, hsa-miR-23b-3p, hsa-miR-4701-5p, hsa-miR-215-5p, hsa-miR-589-3p, hsa-miR-6883-5p, hsa-miR-372-3p, hsa-miR-103a-3p, hsa-miR-217-5p
